# Colon Colo-205 BTO:0000179 P002529-1

Organism: Homo sapiens
Source: Enrichr library ProteomicsDB 2020
Set type: proteins with high abundance in a cell line or tissue by mass spectrometry
Resource: https://www.proteomicsdb.org/

Genes (223):
AAAS AACS ACADVL ACSL5 ADAT1 ADH6 AGR2 AHCYL1 AHDC1 AHSG AKR1C2 AKR1C3 AKR1D1 AKR7A3 ALDH1A1 ALDH3A1 ALG5 ANKRD22 ANP32A ANXA4 ARFIP2 ARHGAP26 ARHGAP39 ATIC ATP11A
ATP12A B4GALT7 BARD1 BAZ1A BCL2L15 BCOR C9orf43 CANX CASZ1 CBFA2T2 CCDC102A CCDC71L CD68 CHMP4B CLCC1 CLEC11A CLN5 CLYBL COX5A COX7B COX8A CRYL1 CSPP1 CTSD CYP27A1
DNAJB1 DNAJC3 ECH1 EFHD2 EIF1AY ENTPD5 EPC1 EPCAM EPHB2 ESD ETFA ETFB EVI5 FAAH2 FAAP100 FABP1 FBXO11 FCER1G FERMT1 GALNS GALNT3 GCLC GDPGP1 GFPT1 GLB1L2
GLO1 GMDS GOT1 GOT2 GPA33 GPI GPX2 GTF2IRD1 HBS1L HGD HKDC1 HMGB1 HMGCS2 HSD17B12 HSP90AA1 HSPA12A HSPA8 HSPD1 HSPH1 HTATIP2 IMPA2 ITGB4 ITGB8 ITM2B ITPKA
KBTBD11 KDM6A KLK6 KPNA4 KRT79 LAD1 LARP6 LASP1 LATS1 LDHA LGALS4 LIN7C LMNA LMTK2 LPCAT1 LRRC58 LYST MANSC1 MANSC4 MAPRE1 MBNL2 MGST2 MIPEP MPC1 MPST
MUC13 NAP1L4 NAPRT NAXD NDEL1 NDRG2 NEFM NQO1 NUCB2 OTUB1 P4HB PCK1 PCMTD1 PCNA PDCD10 PDGFRB PDIA3 PDIA4 PDXDC1 PEDS1 PHF12 PHF21A PKM PLS1 PLXNA2
POLI PPA1 PTGR1 PTMA RAB20 RAD23B RAN RDH10 REEP6 REST RFK RGL2 RPN1 RRN3 RTN1 S100A11 S100A4 S100P SCP2 SCYL3 SDCBP2 SENP6 SERPINB1 SETD1B SIK2
SLC1A5 SLC27A2 SLC35B1 SLC52A2 SNX14 SORBS1 SORD SPHK2 SREBF2 STARD13 STK39 SUCLA2 SUCLG1 SUMF1 SUMO2 SYNGR2 SYNJ2BP TAB3 TALDO1 TBX3 TMED9 TNRC18 TNRC6C TNS4 TOMM7
TPCN1 TPPP3 TRERF1 TRIM3 TSPAN8 TST TTC21B TTC39B TXN UBE2V1 UCHL3 UGDH UGT1A6 UGT8 USH1C USP40 UTS2 VDAC1 VIL1 VMP1 WDR1 YWHAZ ZBTB2
